Amish Lethal Microcephaly
Homo sapiens, Rat Genome Database disease ontology annotations

Identifier: DOID:9006375
Synonyms: Amish microcephaly; MCPHA; microcephaly, Amish type; thiamine metabolism dysfunction syndrome 3 (microcephaly type); THMD3
Parent terms: is a microcephaly
Evidence codes: EXP inferred from experiment; IAGP association of genotype and phenotype

Genes annotated directly (1):
- SLC25A19 (solute carrier family 25 member 19): EXP from CTD; IAGP from ClinVar; IAGP from OMIM; 3 more
